ZEB2 (zinc finger E-box binding homeobox 2)
Homo sapiens, ChEA3 tissue library, upper GI

Content: genes co-expressed with the factor in samples of this tissue

Co-expressed genes (300):
VCAN, COL14A1, FAT4, CDH11, PCDH18, ROBO2, CCND2, FBN1, BAZ2B, COL5A1, FBN2, ANKRD50, PEG10, COL16A1, ABI3BP, NID1, CPED1, ADGRL3, COL5A2, FSTL1, SESN3, SLITRK6, COL21A1, ROBO1, CACHD1,
DDR2, PCDH7, CDK6, LAMA4, TMTC2, CNTN5, LUM, MMP16, NR2F1, NFIB, GPC3, HOXA5, PRICKLE1, PBX1, ADGRL2, RHOBTB3, PDGFRA, MARCKS, RP11-648L3.1, SEPTIN11, MFAP4, PTCH2, GASK1B, NR2F2, MTRNR2L11,
MBD5, VIM, COLEC12, PEG3, MTRNR2L12, MAGED2, DCN, ELN, TTC3, RBM39, SEMA3D, FLRT2, NLGN4X, TCF4, NLGN1, ZFHX4, JMJD1C, LRP6, TCF21, TNC, CPXM1, PTN, MEIS1, RPS25, CRISPLD1,
PMP22, MMP2, SNAI2, SERPINE2, GAB1, FREM2, MXRA5, TEX47, EPB41L2, RPL9P8, KLF12, IGDCC4, CHD9, HHIP, SPARC, CALU, RPL23AP33, FBLN1, CALCRL, HNRNPDL, RPS3A, GUCY1B1, RP11-136F16.2, LDB2, DPY19L3,
BCLAF1, GPX8, NRP1, PNISR, ADD3, NREP, RBPJ, LTBP4, RPL24, STARD9, UBQLN3, GPC6, SAMM50P1, FOLH1, LRRC17, SHLD2P2, RPL15, VCAM1, KMT2E, SAMD11, PXDN, SSBP2, DDX17, SIPA1L2, PKN2,
ARHGAP28, ITGA8, NFIA, S1PR2, NCKAP5, ZNF644, FOXF1, UBE2E3, GULP1, ARHGAP15, OLFML3, APPBP2, DISC1, RCOR3, CCDC8, PTBP2, PCOLCE, RPS27A, AKAP12, RIMBP3C, CCDC14, MEST, DHX36, ZNF626, HOXB6,
PTPRD, KANK4, RP11-575G13.2, PDE8B, RBMS3, ROR2, ARID2, HNRNPA1, LRP1B, MRPL10, LSAMP, ARMCX2, FREM1, GSTM2, RP11-124L9.2, CLK4, PCDH9, LMO4, RPL11, TMEM176B, MPDZ, FBXL7, ANOS1, NEB, CCDC68,
EDNRA, PDS5B, PCDHGC3, EMP3, NKTR, MTCO1P55, RARRES2, RPL7, NOTCH2NLA, H1-3, RPL34, TIA1, CHD6, FKBP7, PHF3, GOPC, SLITRK5, NCOA1, ADAMTS12, BDNF, EIF3F, FERMT2, AC011155.1, USP17L7, ZGRF1,
MDK, MAPK10, ADGRV1, PABIR1, RFTN2, SDK2, RPL13A, HECW2, ZNF542P, COL1A2, RP11-351I21.7, COL3A1, KMT2A, RARB, GDF11, PTCH1, DZIP1, EXTL2, PREX2, RPL30, RP11-21G15.1, RPL22, HINT1P2, ACVRL1, RP11-116O11.2,
FMNL3, SEMA6D, CYTL1, ZNF532, ZNF536, TMEM98, DNAJB14, CCDC88A, PPP1R9A, BLTP1, FNDC3B, FBN3, DACT1, USP17L22, ZNF704, REST, LRRN1, ALB, RPS19, PIEZO2, ADGRB3, ARRDC3, PROM1, RPS19P3, NKAIN4,
SHISA3, GNB4, ATP5MG, PTP4A1P3, SDC2, CYGB, MTND1P19, RPS13, MTND6P32, RP11-92K2.2, RPL37A, ITGA9, ARHGEF40, FST, HDAC2, NFATC4, SPRED1, SMARCA2, TMEM119, RPS12, CELF2, BMI1, TWSG1, ISL1, FUBP1,
NAALAD2, PPP1R12A, TCEAL9, CXCR5, CLMP, SEC24D, CMYA5, MAN1C1, APOB, RHOJ, DMXL2, RP11-144O23.8, GLCCI1, TAS2R3, ZNF711, GPALPP1, AC000041.8, RP11-564A8.4, LRRC7, NAV3, PES1P2, MYH3, NDUFAF4, TTC28, MEGF10
